Wasting Syndrome
Homo sapiens, DisGeNET, all sources

UMLS: C0043046
Class: Disease or Syndrome

Score 0.1 to 0.3 (1):
DMD

Score below 0.1, mostly text-mined (25):
- TNF (tumor necrosis factor)
- BEST1 (bestrophin 1)
- FGF23 (fibroblast growth factor 23)
- AHR (aryl hydrocarbon receptor)
- CA12 (carbonic anhydrase 12)
- CDC42 (cell division cycle 42)
- CYP21A2 (cytochrome P450 family 21 subfamily A member 2)
- MSTN (myostatin)
- GH1 (growth hormone 1)
- HLA-G (major histocompatibility complex, class I, G)
- IL6 (interleukin 6)
- PDCD1 (programmed cell death 1)
- SERPINA1 (serpin family A member 1)
- PLG (plasminogen)
- REN (renin)
- SARS1 (seryl-tRNA synthetase 1)
- CCL2 (C-C motif chemokine ligand 2)
- SHOX2 (SHOX homeobox 2)
- TTR (transthyretin)
- ZNF185 (zinc finger protein 185 with LIM domain)
- GDF11 (growth differentiation factor 11)
- FOXP3 (forkhead box P3)
- SARS2 (seryl-tRNA synthetase 2, mitochondrial)
- TSC22D4 (TSC22 domain family member 4)
- MIR142 (microRNA 142)
